CCL3
Homo sapiens, Harmonizome dataset DGIdb Drug Targets 2026

chemokine (C-C motif) ligand 3. This locus represents a small inducible cytokine. The encoded protein, also known as macrophage inflammatory protein 1 alpha, plays a role in inflammatory responses through binding to the receptors CCR1, CCR4 and CCR5. Polymorphisms at this locus may be associated with both resistance and susceptibility to infection by human immunodeficiency virus type 1.[provided by RefSeq, Sep 2010] (NCBI Entrez Gene Database, 6348)

Link: https://dgidb.org/results?searchType=drug&searchTerms=CCL3
Set type: drug
Association: protein-drug associations by data aggregation and curation
Measurement: association by data aggregation

Genes (2):
- CCR1 (C-C motif chemokine receptor 1)
- CCR5 (C-C motif chemokine receptor 5)
